GO term: Rho-dependent protein serine/threonine kinase activity
Species: Macaca mulatta
Database: Gene Ontology annotations
Description: Rho GTPase-dependent catalysis of the reaction: ATP + a protein = ADP + a phosphoprotein.
Identifier: GO:0072518
Synonyms: Rho-associated protein kinase activity; ROCK kinase activity
Parent terms: is a protein serine/threonine kinase activity
Aspect: molecular function
Evidence codes: IBA biological aspect of ancestor; IEA electronic annotation

Genes annotated directly (2):
- ROCK1 (Rho associated coiled-coil containing protein kinase 1): enables, IEA; IBA
- ROCK2 (Rho associated coiled-coil containing protein kinase 2): enables, IBA; IEA
